Organism: Schizosaccharomyces pombe
Source: PomBase single-locus phenotype annotations

Genes whose perturbation gives this phenotype (1):
- ssp2 (AMP-activated serine/threonine-protein kinase catalytic subunit Ssp2): ssp2delta (deletion, transcript expression level) PMID:22375066

Phenotype: increased level of DNA replication gene mRNA during nitrogen starvation
A cell phenotype in which the amount of one or more DNA replication RNAs measured in a cell is higher than normal (i.e. higher than observed in wild-type cells) when the cell is subject to nitrogen starvation. DNA replication RNAs are transcribed from genes whose products are involved in DNA replication.
Identifier: FYPO:0004458
Synonyms: increased level of DNA replication gene mRNA during nitrogen depletion; increased level of DNA replication gene mRNA during nitrogen deprivation; increased level of DNA replication gene RNA during nitrogen starvation; increased level of DNA replication gene transcripts nitrogen starvation
Parent terms: is a increased RNA level during nitrogen starvation
